# FYPO:0010084

Organism: Schizosaccharomyces pombe
Source: PomBase single-locus phenotype annotations

Genes whose perturbation gives this phenotype (3):
- atg5 (autophagy-associated protein Atg5): atg5delta (deletion, microscopy) PMID:41917004
- lem2 (LEM domain nuclear inner membrane protein Heh1/Lem2): lem2+ (wild_type, Overexpression, microscopy) PMID:41917004
- SPOM_SPCC70.04C (uncharacterized protein): npr1-AIM (amino_acid_mutation, Ectopic, microscopy) PMID:41917004

Identifier: FYPO:0010084
